elastic fiber
Macaca mulatta, Gene Ontology annotations

An supramolecular fiber that consists of an insoluble core of polymerized tropoelastin monomers and a surrounding mantle of microfibrils. Elastic fibers provide elasticity and recoiling to tissues and organs, and maintain structural integrity against mechanical strain.

Identifier: GO:0071953
Synonyms: elastic fibre; elastin fiber
Parent terms: is a supramolecular fiber; part of non-collagenous component of interstitial matrix
Child terms with annotated genes: microfibril (12); EMILIN complex (3); multimerin complex (1)
Aspect: cellular component
Evidence codes: IBA biological aspect of ancestor; IEA electronic annotation

Genes annotated directly (1):
- ELN (elastin): is active in, IBA | located in, IEA

Genes annotated directly: located in, IEA (20):
ADAMTSL4, CFL1, EFEMP1, EFEMP2, EMILIN1, EMILIN2, FBLN1, FBLN2, FBLN5, LOX, LOXL1, LOXL2, LOXL3, LOXL4, LTBP1, LTBP2, LTBP3, LTBP4, TGFBI, TMEM87B

Further genes annotated to more specific terms (13):
EMILIN3, COL16A1, MFAP4, COL6A1, MFAP5, MFAP2, HSPG2, FBN1, THSD4, FBN2, COL6A2, MFAP1, MMRN1
